Organism: Canis lupus familiaris
Source: Gene Ontology annotations
Aspect: biological process
Evidence codes: IEA electronic annotation

Genes annotated directly (3):
- HBEGF (heparin binding EGF like growth factor): involved in, IEA
- EREG (epiregulin): involved in, IEA
- ERBB4 (erb-b2 receptor tyrosine kinase 4): involved in, IEA

GO term: ERBB2-ERBB4 signaling pathway
The series of molecular signals initiated by binding of a ligand to a ERBB4 receptor on the surface of a cell, followed by transmission of the signal by a heterodimeric complex of ERBB2 and ERBB4. ERBB2, which does not bind any known ligand, is activated through formation of a heterodimer with another ligand-activated ERBB family member such as ERBB4.
Identifier: GO:0038135
Synonyms: ERBB2-ERBB4 signalling pathway; HER2-HER4 signaling pathway
Parent terms: is a ERBB2 signaling pathway; is a ERBB4 signaling pathway
